Transcription factor: Hand2 (heart and neural crest derivatives expressed 2) (part 1 of 3)
Species: Mus musculus
Database: TFLink, small- and large-scale evidence

Targets (10850):
Slitrk5, Exoc6b, Dnajb4, Rars2, Pdgfrb, Exosc5, Ipo9, Slc68a1, Slc38a12, Ifitm10, Gm19426, Actn4, Espn, Slc25a4, Plekhf2, Mamdc4, Cln6, Timp1, Prob1, Gm28044, Mrps21, Cdk16, Akna, Smco4, Maf,
Rpl19, Kpnb1, Mtif2, Efna2, Ablim2, Hic2, H2-Q10, Bmp8a, Ppp2r5e, Lin7c, Tpk1, Fzd1, Gpx8, Nedd1, Ercc6l2, Lrrc32, Ccdc134, Map7d1, Foxp2, Nif3l1, Pigo, Dclk2, Tns2, Necab2, Paqr7,
Helb, L3mbtl1, Ikzf2, Rpl12, Zfp383, Ranbp6, 9130213A22Rik, Atp6v0a2, Scap, Dhx32, Ppp3ca, Stim1, Cspp1, Trim23, Zfp512b, Mknk2, Tmppe, Bsnd, 2310022A10Rik, Slc16a10, Ttl, Akap10, Klf3, Sf3b3, Mrps12,
Ptgfrn, Ifi47, Prnp, Nrf1, Plaat3, H2ac13, Ramp1, Rtl8b, Snx11, Lta4h, Ccl17, Txlng, Rsl1, Cc2d2a, Tcf3, Gnb2, Cd2bp2, Nrip3, Sf3b2, Nemp2, Gba1, Ndufs8, Kctd5, Steap2, Prodh2,
Nsdhl, Mrpl39, Ttc7, Taf4b, Calr, Yju2b, Twnk, Afg1l, Rfx2, Rab11fip1, Gfra1, Lrrc15, Zfp598, Synpo2l, Aida, Ttc9b, Fam50a, Atpsckmt, Bloc1s1, Ccser2, Adam23, Inpp4b, Atxn7l3, Upf3b, Gm5468,
Adam11, Pld3, Tkt, Uap1, Slc43a1, Igfn1, Ascl3, Mgp, Trim28, Nacc1, Eci3, Taf5l, Ttc32, Rab27a, Tm4sf1, Pcdh8, Palld, Ikbip, Wdr33, Mchr1, Fiz1, Dync1i2, Egr2, Zfp830, Slc9a3,
Ramp2, Sec16b, Fbxo33, Rnf185, Seh1l, Magi1, Cers2, Nxpe3, Cgrrf1, Gtf2a2, Rab5b, Mrnip, Ctsl, Rab2b, Apoo, Lins1, Ehbp1l1, Acacb, Hspg2, Upp2, Myo1b, Fam234a, 2210016L21Rik, Smim1, Mpdu1,
C1qtnf2, Meig1, Fitm1, Zswim8, Slc29a1, Pak1ip1, Nr5a2, Igfbp4, Dio3, Ptbp3, Itgbl1, Mrpl28, Tyw5, Gpr19, Grk2, Myo1e, Stc1, Atf1, Arl6, Hhat, Cpped1, Zfp82, Cd44, Aox4, Sp1,
Map3k9, Slpi, Mrgbp, Tet2, Cfap74, Zswim6, Spmip6, Dnajc14, Tent2, Txnl4b, Adamts8, Prr13, Deaf1, Kank2, Mettl25, Zfp444, Bbx, Mocos, Mylk, Eif3a, Lipe, Cnot6, Kmt2b, Npdc1, Nop58,
Snrpd1, Il13ra2, Asgr1, Celf6, Chkb, Spata17, Ndufs4, Bicdl1, Snai1, Ccng2, Dnm3, Heatr1, Sv2a, 1810024B03Rik, Agk, Cfap57, Mycbp, Gatm, Spag7, Zfp942, Il17rd, Dctn5, Bcl10, Rps3, Tpm4,
Gm10912, Itpr2, Rpgr, Bub1b, Hk2, Kbtbd8, Pxmp4, Unc79, Tlr3, Akip1, Ccl25, Akap17b, Rpl34, Cwc25, Cnr2, Ccpg1, Unc5d, Smpd1, Ift81, Etfa, Ccdc89, Lhx9, Tead2, Zbtb33, Adamts17,
Cnn1, Maea, Sfmbt1, Mustn1, Rnf14, Epor, Airim, Epha6, Chd7, Dlx1, Jmjd4, Rnf207, Fbf1, Nmrk1, Abhd13, Eif2b1, Ocrl, Zfp872, Zranb1, Cog5, Nufip1, Cc2d1b, Aunip, Tomm6, Trappc8,
Ass1, Phf20, Boll, Cnot4, Ubr7, Usp8, Zer1, Rsrp1, Jag2, Dync1li1, Rapgef1, Prag1, Sub1, Rhoj, Pank4, Kdm4b, Alas1, Cnpy4, Psmd6, Svbp, Cenpw, Ppp1r15b, Slc33a2, Trappc13, Ext2,
Ppm1e, Ctnnbl1, Cdh2, Mindy1, Bnip3, Synpr, Tm9sf3, Dok2, Pstpip2, Elf1, Eloa, Stard3nl, Uqcrfs1, Paqr6, Cd276, Pxylp1, Zfp418, Cdc42ep4, Duox2, Siral2, Ginm1, Fbln7, Hdgfl3, Zkscan1, Nme3,
Ppp1r2, Necab1, Whamm, Orc3, Raver1, Nubp1, Chchd2, Ddx39b, Tm7sf2, Tram1l1, Asb15, Pank2, Cstf2t, Scml4, Tfdp1, Rab7, Pigm, Pfn2, Ergic3, Arhgap12, Eif6, E130116L18Rik, Arid4b, Ifih1, Psmg4,
Fmn1, Kif11, Neurl4, Per3, Gcc1, Zfp385c, Rin1, Ucma, Apool, 4930519G04Rik, Pkia, Gatd3a, Hsd11b1, Pmepa1, Fam168a, BC051142, Paqr8, Rbmxl1, Ppm1l, Lztfl1, Rmdn3, Marchf7, Exosc3, Rhoa, Bcl2,
Iftap, Rnf166, Map2, Vps37c, Ppip5k1, Lyset, Cthrc1, Ppp2r3d, Atad2b, Lurap1l, Rrp15, Tob2, Ccnl1, Itga2, Tex53, Trdv1, Mcrs1, Tor1b, Dbh, Trex1, Gabra1, Kcne4, Mtco1, Tm2d3, Ten1,
Ppp1r18, Vps4b, Ppp4r4, Atp11c, 1700056E22Rik, Ccdc141, Ube4b, Zfp219, Plpp7, Sertad3, Ebpl, Samd4, Apobec3, Rbm24, Nfib, Arfgap3, Carf, Zwilch, Oscp1, Cyhr1, Pias4, Ntn3, Cd74, B9d1, Pgap4,
Fosl2, Capn2, Rrm2b, Pcolce2, Trit1, Xrn1, A930002H24Rik, Gins3, Nrn1l, Nek11, Snx2, Tnfrsf22, Csnk1g1, Gpr176, Gm10447, Reep2, Smad7, Prss46, Mkln1, Gapdh, Dusp18, Slc30a3, Pcdhgb2, Dzip1l, Map3k12,
Trps1, Slc26a2, Brme1, Mrpl33, Slc12a9, Tmem185a, Kdm5a, Ebf2, Traip, Lypla2, Cnot6l, Penk, Rcor1, Pde4c, Rpa3, Ist1, Efna3, Pprc1, Commd9, Ss18l1, Cep162, Josd2, Naa16, Mtrr, Sh3rf3,
Tcf7l2, Nppa, Banp, Tfpi, Toe1, Lyz2, Eef1b2, Nop16, Tcta, Ap1ar, Tusc3, Phax, Cdca7, Szrd1, Gm6658, 9130008F23Rik, Gria3, Fchsd2, Keap1, Defb30, Cdca4, Ankrd13c, Adk, Grip1, Cenpp,
Plekho1, Spns2, Colec11, Celsr3, Spp2, Eif4g2, Pkib, Ndrg4, Rptor, Trpm4, Chrd, Stoml2, Gjb5, 4930523C07Rik, Cdk19, Ccdc170, Ankrd37, Pcp4, Dcp2, Syt12, Atp6v0d1, Neu2, Dnai1, Orc4, Zfp691,
Rhou, Dok4, Naprt, Tmem168, Ubc, Rpp25l, Fbxl4, Ints14, Lif, Polr2l, Thra, Rarb, Cad, Cnih1, Chst12, Cenpm, Btaf1, Zfp703, Peli2, Por, Gse1, Cdc37l1, Sppl2a, Spa17, Zwint,
Noc3l, Gpx4, Gprc5c, Rlim, Cdkn2b, Tmem127, Pcyt2, Pik3cd, Rtn4ip1, Lmx1a, Ccnb2, Ezh2, Dchs2, Tomm22, Kif2a, Unc13c, Mtarc2, Dcaf11, Ireb2, Abcc4, Katna1, Fkbp15, Fbxo48, Plekhg5, Mtrf1l,
Aen, Mcts2, Zfp945, Prkcsh, Tmem267, Rplp2, Sh3bp1, Recql5, Zc3h12a, Ddx31, 1700064H15Rik, Sdccag8, Sf3a1, Rufy3, Wdr47, Smap2, Hspb3, Pla2g6, Septin7, Ngef, Rgs20, Kcnh1, Metap2, Tlk2, Elp5,
Fcgrt, Flt3l, Specc1, B4galt2, Mak16, Tfg, Gal3st2, Acaca, Zzz3, Zfp9, Vsig10l, Ube2e2, Cdv3, Hsp90b1, Cnot1, Mapda, Gtf2ird2, Bzw1, Stpg4, Snca, Mrpl35, Hbs1l, Rnh1, Cers1, Dnajc5,
Arl6ip4, Pdxp, Ascc3, Fan1, Pik3c2g, Prickle4, Gtf2h1, Bag2, Cwc15, Pcnx1, Chchd5, Srpx2, Egr4, Ppp2r5d, Sult6b1, Pram1, Fam171a2, Hoatz, Hspa1a, Mgarp, Vcf2, Satb2, Stard5, Hadhb, Myh6,
Tmx1, Usp29, Dennd6b, Polr2j, Lsp1, Pcdhga5, Scfd1, Ogt, Pom121, Rhbdd1, Abhd5, Cnpy3, Gmppa, Mtmr4, Bhlha15, Bcl11b, Usp2, Wdfy3, Pdlim2, D7Ertd443e, Guf1, Tcaim, Neil3, Daam1, Ino80e,
Orai2, Klhdc9, Tigd5, Mroh5, Mfap2, Trip10, Rab1b, Cul4a, Asrgl1, Gm44503, Lrrk1, Rabggta, Pgm3, Isoc2a, Gemin8, Msl1, Schip1, Asb8, Gxylt1, Mapk10, Ptcd3, Mix23, Zfp592, Golga7, Wdtc1,
Ints2, Phf13, Smarcb1, Itprip, Cpsf6, Psmb10, Ube2z, Rpp21, Fzd9, Dym, Uggt1, Pop5, Ppm1h, Gnal, Dnase2a, Tfb2m, Itpr1, Arid1a, Ints1, Vegfd, Sntb1, Ppp2r1a, F3, Ccdc57, Kcnma1,
Aamp, Epn2, Zbtb46, Slc35h1, Arhgef17, Ldlr, Sap30bp, Prkch, Dap, Slc7a11, Prkcq, Gmds, C4bp, Gm9903, Aasdh, Tmem120a, Tango6, Zbtb49, Izumo1, Cutc, Dnajc8, Uba2, Cavin1, Zfp629, Zdhhc7,
Ndor1, Echdc2, Speg, Mturn, Rfx3, Tapbpl, Adamts4, Tcp11l2, Coq4, Id1, Mpp3, Gphn, Lamb1, Foxs1, Wdfy1, Abhd16a, Nmnat1, Trappc9, Pbx1, Uap1l1, Irak1bp1, Cth, Rbpj, Rcn2, Lamtor1,
Supt4a, Riok1, Spata33, Srxn1, Ttll5, Nyap1, Tprn, Pam16, Rhbdf1, Eea1, Rmnd1, Dcph1, Rnf121, Spop, Taco1, Lpar6, Sfrp5, Cd151, Flot1, Asb12, Prr18, Cbx2, Runx1t1, Rbck1, Zc3h12c,
Adgrd1, Raph1, Bod1l, Uspl1, Rbks, Zfp128, Dennd4b, Crlf3, Ppic, Ammecr1l, Opa3, Vmn1r4, Asic3, Cdk6, Wars2, Hapln1, Slc13a3, Cnot7, Tpm2, Aurkb, Rhd, Rad23b, Ppp2r1b, Glrb, Nbas,
Scamp2, Gins1, Rps17, Dnajc15, Cul2, Oplah, Pcca, Wdr11, Hoxc5, Tk2, Cdk11b, Zfp995, Gm10722, Epb41l4b, Serpina1f, Yme1l1, Vrk2, Pard3b, Nme6, Eng, Abraxas2, Gm17651, Ptgds, Akr1b7, Rc3h1,
Fa2h, Poc1b, Zfp566, Mfsd1, Ppil3, Slc13a5, Polr1has, Sardh, Rcvrn, Traf7, Atg3, Cald1, Shc4, Atg4d, Sgf29, Rif1, Dedd, Srcap, Enpp4, Tacc1, Adgrv1, Map3k7, Thap11, Trmu, Ntaq1,
Rapgef4, Syngr4, Nfic, Tpx2, S1pr1, Ttc39a, Lonp1, Golga5, Cdc14a, Mkx, Gtf2a1, Eml4, Celf4, Nudt7, Gm20441, Akap1, Pigx, Lias, Abl2, Dnai7, Ndufv3, Liat1, Stt3b, Hhatl, Fscn1,
Ints9, Slc5a3, Mcoln1, Ecm1, Il11ra1, Acot11, Sms, Smarcc1, Acaa2, Tigar, Thumpd1, Atp5pb, Polr2b, Thumpd2, Mef2d, Catip, Rab14, Lin54, Map3k7cl, Papss1, Fgfr1, Nobox, Ttll13, Anp32b, Selenbp1,
Ctnna1, Tut1, Rheb, Nucb1, Timm8a1, Myo5b, Nxf1, Gmeb2, Aldh3a1, Npr2, Phtf2, Phkb, Arhgap45, Atad1, Dbp, Exosc9, Septin10, Asb4, Akr1b10, Sdhd, Ift25, Smc1a, Mras, Mzt1, Radil,
Ehd4, Apaf1, Tube1, B3gnt9, Mapk6, Map3k4, Dnajc21, C2cd2, Gm5447, Zc3h14, Ankef1, Hgh1, Apex2, Dync1h1, Pds5b, Mybphl, Jmjd1c, Zfp472, Impact, Tmem230, Ap3b1, Rex1bd, Dennd10, Col4a1, Acyp1,
Eif4g1, Atf7, Calcoco1, Pacrgl, Eef1d, Fbxl19, Cfap20, Zfp874b, Tvp23b, Senp3, Dbn1, Tm2d1, Egfr, Stra6, Gm20458, Fbxo22, Gm10300, Nudt5, Tmem68, Insig2, Pycr1, Tpra1, BC034090, Nr2f6, Prrc2a,
Apip, Cbln1, B3glct, Slc4a4, Epb41l1, Gm17268, Actb, Ap4e1, Xk, Mex3b, Zcchc9, Rrp1b, Rnf128, Oprd1, Ssr4, Gna11, Ctsh, Bend5, Piga, Pggt1b, Gon4l, Kremen1, Ppp2r5a, Pinlyp, Atrx,
Skp2, Skic2, Incenp, Rps27l, Rps6kc1, Acvr1b, Septin3, Doc2a, Zfp407, Gpt2, Pam, Stk11ip, Tctn1, Sh3bgrl2, Sult2b1, Rpl37, Dnmt1, Nudt1, Secisbp2, Gpr75, Mrps31, Hemk1, Map2k2, Fam43a, Rabgap1l,
Elmod2, Mtmr12, Lamc2, Ncs1, Psip1, Zpbp2, Epop, Mfn1, Mcm7, Cep152, Med31, Lgi4, Sapcd1, Dcun1d5, Etf1, Ssr1, Mrpl32, Lamtor5, Fcsk, Tm6sf1, Azi2, Tmem245, Numbl, Cep170, Plekha2,
Ccng1, Map1lc3b, Celf1, Slc17a4, Arid3a, Wrap73, Ccni, Prps1, Rgs16, Igsf8, Cibar1, Cbx7, Sh2b1, Itprid2, Or5w17, Gna13, Sipa1l3, Slc9a1, Aaas, Armc8, Cds2, Psmd11, Snx29, Slc1a6, Pabpc1l,
Spaca6, Fam3c, Tmem86b, Ctc1, Commd4, Pdzrn4, Cd99l2, Cdkal1, Col5a3, Supt16, Pcdhgc4, Hspbap1, Celsr2, Phtf1, Pcdh17, 4930550C14Rik, Pqbp1, Lhpp, Unc93b1, Dgkz, Lrrc3c, Ttf1, Fuca2, Unc13b, Adamtsl2,
Hspa4l, Gm527, Nkx2-9, Ankzf1, Atp1b2, Spint2, Prkaa2, Lsamp, Uevld, Arhgef18, Trim46, 1110004F10Rik, Pitpnc1, Naa20, Dnaaf3, Tor4a, Ccdc159, Oip5, Fas, Zfp185, Tet3, Mib2, Fbxo11, Maco1, Adss2,
Chtf18, Nutf2, Fbxl18, Rnf31, Alad, Rusc2, Sun1, Zfp41, Irx6, Epgn, Nisch, Vps37b, Atp1a1, Med12l, Pcsk5, Ipmk, Rsrc2, Rsbn1l, Limk1, Rbm48, Slco2a1, Mcts1, Ptprq, Gm28041, Vps45,
Fam89b, Med10, Ttc28, Pdia6, Dap3, Ikbkg, Il19, Ubtd1, Cep350, Rprd1b, Gm5475, Tcte2, Arhgef9, Drc11, Map4k2, Il22ra1, Morf4l1, Eif5a2, C1rb, Pxn, Gm9955, Nop53, Eaf2, Map4k5, Trim30d,
Prim2, Ing1, Rpl35a, Mpg, Rps21, Rgs4, Gm7008, Psmc6, Abca8b, Uqcrq, Bcl7c, Osmr, Chst7, Tns3, Snx12, Zfp619, Dhrs7c, Arpc1a, Map1a, Heatr5b, Slc13a4, Gm28778, Tbx3, Gm3646, Btf3l4,
Strada, Zfp704, Ptges3l, Tox, Mre11a, P4hb, Rbbp6, Samd13, Nr4a2, Ccny, Hnrnpm, Ppargc1b, Arl2, Ppip5k2, 4930503L19Rik, Trp53rka, Mei4, Wiz, Htra1, Hexim2, Selenoo, Ndufaf1, Rasal1, Agap3, Lmbr1l,
Emid1, Amer1, Myo6, Mthfr, Rhobtb3, Nfyc, Pdzd8, Gramd1c, Ddx24, Nupr1, Tada1, Otof, C1ql4, Ylpm1, Tubg1, Gramd1a, Rapsn, Rfx4, Shpk, Gpn1, Macir, Proser1, Stox1, Rab11fip3, Rpl36,
Nf2, Sestd1, Tceanc, Exoc2, Tnfaip3, Rxfp2, Limd1, Ppa2, Mtf1, Ube3a, Elapor1, Ago3, Eif1b, Cul4b, Mrpl3, Tnc, Tlr1, Kcnj3, Ncoa6, Tsg101, Rad50, Lingo2, Camk2b, Arf6, Hs1bp3,
Rab30, Exosc1, Sec61a1, Tmem138, Shmt1, Smtnl2, Nsd2, Gdpd5, Hsf2, Map2k6, Aftph, Mageh1, Traf3ip2, Dok7, Snrnp25, Smad5, Nudt9, Tex261, Nfkb2, Bace1, Spry4, Polr3h, Ppp1r8, Pole3, Acta2,
Klk8, Srd5a1, Nme2, Nudt3, Pcbp3, Cdc7, Thsd1, Znrd2, Alg12, Arcn1, Wdpcp, Pgm2, Hbegf, Cyp20a1, Mlana, Snap23, Tle4, Zbtb14, Six1, Cdkn1a, Rnf141, Tubgcp4, Arnt, Ifit3, Btbd7,
Fam221b, Kif3b, Llgl2, Esco1, Nkiras1, Pafah1b1, Kdm3a, Cyp46a1, Efcab14, Sap30l, Ift43, Rbl2, Ost4, Sik1, Kifc3, Slc16a3, Dscc1, Rabepk, Ctps1, Zfp493, Cpap, Actr1b, Fbxo5, Skap2, Pdzrn3,
Esyt3, Urgcp, Niban1, Gdnf, Ube2d1, Bin1, Lama1, Ryr3, Ppat, Yars2, Ect2, Prr14, Kpna6, Gabbr1, Dcp1a, Plekhh1, Dock9, Smpd3, Bcl11a, Rdh10, Mtfp1, Il17d, Lcmt1, Afp, Trub2,
Atat1, Wdr89, Plaa, Mrpl58, Tubgcp2, Ppcs, Lrfn3, Mpv17, Gsk3b, Apeh, Arhgap21, Nadk2, Fam229b, Ttc5, Adgrg3, Fanci, Ankrd24, Defb42, Ppp2ca, Cers4, Zfp935, Rpl3l, Itgb1, Tpm1, Tshr,
Eif3b, Baz2b, Tmem38a, Nr3c2, Cst3, Mmp17, Sec62, Shprh, Klhl38, Slc25a38, Gng2, Cyren, Efr3b, Mef2c, Ankrd13d, Sepsecs, Fgd5, Polr2f, Trpc5os, Nr2f2, H2bc21, Aldh7a1, Acads, Wtip, Slc35e3,
Pf4, Rbm25, Itgal, Mst1r, Dph1, Smarca4, Itgb3, Tial1, Aff4, Tcea1, Galk2, Baz1b, Cfap54, Rab18, Nhej1, Macrod1, Fggy, Kcnd2, Hscb, Traf4, Erlin1, Cys1, Dnttip1, Stbd1, Fbxo3,
Rab26, Gga3, Psmc4, Abhd10, Pdgfd, Coq9, Hspa9, Psmc3, Has3, Akap8l, Rfx7, Esr2, Hoxc13, Or1ad1, Lima1, Pdrg1, Btbd3, Morn4, Sdf4, Lrpap1, Ppp1r12b, Pus10, Klhl35, Gpc4, Haus6,
Rangrf, Mterf4, St8sia1, Atf6b, Anxa1, Ranbp1, Extl3, Mmp28, Zfhx4, Dzip1, Cracdl, Cap2, Sema4c, Syt3, Cck, Csnk1g2, Cox7a2, Rtraf, Sema4d, Ss18l2, Cops7a, Pacs1, Zfp541, Uhrf2, Polr3gl,
Cmbl, Actrt3, Abca17, Tsc22d4, Tgs1, Bms1, 4930558K02Rik, Ankrd23, Cmip, Pkd1l2, Ctcf, Mybpc2, Ghrh, Nusap1, Adra1d, Filip1, Galnt7, Pid1, Psmd5, Ttc8, Abi3, Cct6b, Epas1, Nufip2, Cyb561d2,
Prdm1, Auts2, Recql, Dbr1, Ppp1r14c, Spsb2, Srsf3, Pou3f1, Dgcr2, Kdm7a, Erh, Cox7a1, Proser2, Serp1, Fgf5, Washc5, Esrra, Cgref1, Vps13c, Cstf1, 1500011B03Rik, Cox19, Mycl, Flrt3, Syap1,
Avpi1, Gpank1, Rpl13a, Rbm34, Vps37d, Ppt1, Msl3, Psmb9, Mycn, Ccdc82, Fbxw17, Dele1, Stx11, Slc25a39, Dlat, Synpo, Kif26a, Gdi1, Actl9, Cstdc2, Gm5464, Nr1h5, Slc25a3, Cdhr4, Tsnaxip1,
Eif4b, Coil, Oas3, Fbxo28, Arhgap22, Ackr4, Abhd17b, Shroom3, Dus1l, Snap47, Acot8, Rab37, Gpatch8, Ccdc138, Ncdn, Ark2c, Scg2, Hacl2, Rasal2, Rab8a, Rpl4, Ppp1r12c, Snapc1, Cct3, Tmem263,
Polr2a, Ddx1, Etnk1, Lrp12, Lrrtm1, Adam12, Gm28051, Gpr146, Fam98a, Dsn1, Polr1c, Cfap46, Sppl3, Hes6, Zfp266, G6pdx, Senp2, Ubox5, Poln, Uvrag, Entpd5, Thnsl1, Alkbh3, Ccdc71, Abhd3,
Lonrf2, Pfkfb4, Fdps, Pin4, Cox10, Arl4a, Garem1, Homez, Hmgn5, Col4a2, Dsel, Gm42674, Cntrob, Fam135a, Srek1ip1, Plekhf1, Eml1, Blcap, Tspan2, Qpctl, Tmeff2, Psmb3, Ro60, Sptbn1, Eri1,
Gskip, Disp2, Rnf113a2, Mill2, N4bp3, Stx7, Pomgnt2, Ccser1, St6galnac2, Igfbp5, Insl6, Tsnax, Brox, Asb13, Samd15, Rae1, Tardbp, Krt13, Trim2, Fam181a, Tmem131, Zfp788, Ssbp1, Nat8f4, Rcbtb2,
Zfp532, Abcb8, Timm50, Kmt5c, Csmd3, Mettl25b, Btbd2, Ak1, Dcaf13, Polr2c, Eogt, Ankrd35, Rprm, Snai2, Mlh3, Prg3, Cyp2j9, Prdm11, Zfp146, Osbpl5, Ccdc61, Ociad1, Mllt6, Luc7l2, Fosb,
Nap1l4, Mafg, Rpl35, Ncoa1, Rhoq, Nucks1, Med25, Dph2, Ccdc6, Fbxw9, Psmd10, Lsm10, Epo, Mrpl30, Lamtor3, Tpt1, Chd3, Lnpep, Pip5k1a, Myrf, Aspscr1, Kiss1r, Col23a1, Mtmr2, Tpmt,
Mysm1, Serpine1, Ift70b, Mettl21e, Akt1s1, Serpina5, 2200002D01Rik, Fam241b, Slit2, Rab5c, Nes, Gspt2, Ubxn4, Adamtsl1, Tmem119, Ercc6l, Eprs1, Klhl6, Papolg, Slc25a20, Chmp4b, Wbp1, Atg9a, Qtman, Kif21b,
Sec14l2, Zfp947, Tmem123, Tmcc3, Setd2, Onecut2, Pde8b, Grin1, Nmd3, Ctsz, Arhgef19, Taf7, Rrn3, Itfg2, Mmab, Ncoa7, Ggnbp2, Ctdnep1, Stimate, Casp3, Scd2, Rbm43, Camk2g, Kifc2, Ogg1,
Foxj3, Rexo5, Strn3, Ubp1, Atg4c, Kti12, Ripk2, Zfand2a, Pyroxd1, Or2z9, Depdc5, Def6, Ccdc163, Sgsm2, Copg1, Tec, Auh, Pnp, Heatr5a, Eif2ak2, Ddx47, Fdxr, Shcbp1, Cebpzos, Etfbkmt,
Cox18, Ddi2, Plac1, Disp1, Baz1a, Dmrt2, Cfap61, Anapc2, Cbx8, Lig1, Lsm1, Rpap1, Angptl2, Abcc9, Pimreg, Tox4, Rab3gap2, Rab12, Satb1, Lrrc4, Sdr9c7, AY074887, Trgv7, Hyls1, Aamdc,
Smc2, Uba6, Mrpl53, Wapl, Aspm, Slc9b1, Slc37a4, Pttg1ip, Dgcr6, Btg1, Phf7, Fam133b, Cars2, Asic1, Cox7a2l, Mrtfa, Hexim1, Sat2, Gadd45b, Rbl1, Tas1r1, Snhg16, Wdr38, Abhd17c, B3gnt8,
Rabgap1, Crls1, Csrnp1, Ppp3r1, Ddb1, Dynlt4, Hrct1, Rab34, Zfp428, Maml1, Gm3604, Btbd10, Med26, Tex14, Fkbp1b, Sh3pxd2b, Irgm2, Mrps34, Bcor, Tmed10, Slc37a2, Cebpa, Fbxl6, Sft2d1, Pip4k2a,
Tmem60, Ccn4, Odc1, Opn3, Hebp2, Hip1r, Rap2c, Lmo1, Scnn1g, Mex3a, Zhx2, Glb1l2, Adgrl2, Cwc27, Eif5a, Mamld1, Evc, Hrc, Tnnt1, Pnkp, Fzd10, Slc2a3, Tent5d, Slc25a12, Ppt2,
Tra2b, Pomt2, Ints10, Chid1, Chchd3, Nrtn, H2ac6, Gnaq, Zfp141, Sema5a, Hibch, Mrpl15, Cdk2, Chac2, Septin9, Armc9, Nid2, Gstm5, Fbxl3, Mrpl51, Hp1bp3, Arf1, Cryba2, Stk4, Blmh,
Vps26b, Zfp607b, Pdpk1, Nrdc, 4933402J07Rik, Cptp, Gm973, Man1b1, Ppie, Ncam1, Traj49, Exoc3, Relt, Ccdc59, Smap1, Scrn2, Helz2, Pkp3, Tirap, Mrtfb, Ehmt1, Xrcc1, Cinp, Drc3, Coq3,
Mrpl27, Mettl13, Ptpre, Nkd1, Tln1, Serf1, Mtnd5, Gmpr, Golim4, Nup155, Socs5, Aggf1, Ipo11, Ltbp1, Rnd3, Syt5, Unc45b, Brip1, Gm9936, Pex7, Eno4, Klhdc10, Polr3k, Usp9x, Tnks2,
Smim14, Ncoa4, Aldh3b2, Csrp2, Kif19a, Lpcat3, Tfeb, Atp8b2, Trim12c, Dok5, Chi3l1, Pomt1, Iars2, Zfp1006, Leng8, Cdpf1, Rbm12, Grpel1, Pitx2, Tspan12, Gne, Nsun6, Dgki, Lrrc14b, Lamc1,
H2ac15, Cflar, Prss16, Cryz, Ggh, Zfp688, Gm28047, Rnf130, Klhl21, Gm10720, Cadm1, Kif5c, Nsl1, Arhgap24, Hyi, Ubxn6, Fkbp8, Bbc3, Hat1, Kcnn2, Lrpprc, Atp5f1b, Epha3, Ephx1, Mettl15,
Chd4, Sel1l, Uqcrc2, Zbtb34, Cyb561, Emc8, Ficd, Sema3b, Foxd2, Rubcnl, Hspb2, Trappc5, Gm10549, Fgfr4, Brd8, Gm29427, Ifit1bl2, Cant1, Chka, Tnnt2, Polrmt, Tph2, Tjp2, Srp9, Fibin,
Paip1, Atp6v0c, Dynlrb2, Acbd5, H1f3, Naf1, 5730507C01Rik, Ahrr, Foxk2, Abcb5, Dld, Trmt10b, Rrp9, Jade1, Klf4, Arl4c, Kazn, Hmbox1, Enkur, Fam222b, Slc17a5, Vps4a, Znhit3, Smg9, Mdc1,
Timm23, Dgcr8, Sbf1, Fam180a, Cpsf3, Plk1, Slc35a5, Gjb4, Lars2, Yap1, Kcna3, Sccpdh, Ptrh1, Chm, Gng10, Xrcc3, Rasd1, Slc7a15, Mbd6, Ide, Ttc24, Il6st, Septin11, Wdr86, Nek8,
Fut10, Pcm1, Rwdd4a, Mks1, Mov10, Asphd2, Kifc1, Isca1, Sox6, Amdhd2, Gstm7, Spef1, Kif9, Mbd3, Cstb, Spdl1, Usp16, Camta1, Gas2l3, Pgam5, Nfat5, Hmgn2, AA986860, Ier2, Nol11,
Git1, Acsf2, Pcdh1, Cox8a, Bod1, Skp1, Ypel3, Eif3l, Ccn5, Mafk, Aasdhppt, Lefty1, Emd, Bhmt2, Tbc1d10b, Castor2, Ndufa2, Wdr93, Sec23a, Rassf4, Cnmd, Lrfn2, Maf1, Hus1, Tmcc2,
Maged1, Ccdc83, Exoc8, Selenos, Kif26b, Med15, Ldb2, Scamp3, Piezo1, Siah1b, Phpt1, Map3k2, Sertad2, Adgra3, Rpusd1, Gns, Rnf150, Cox6a1, Jun, Glud1, Mrpl34, Camkk1, Zfp346, Togaram2, Areg,
Pik3c3, Qki, Mdm2, Cdk20, Abcc5, Rnaseh2c, Agtpbp1, Osbpl3, Wdr31, Ostn, Ankrd40, Rbfa, Cox5a, Sprr1a, Pstpip1, Clip1, 1600014C23Rik, Zfat, Ocel1, Zfp583, Slc7a6os, Mon1a, Inca1, Megf10, Dyrk1a,
Pdzd9, Rpl8, Sptlc2, Sugp1, Smpx, Pde5a, Nebl, Trappc2b, Rrbp1, Alg11, Ppib, Spcs1, Timm9, Shq1, Rtcb, Sharpin, Shank2, Osbpl1a, Trp53, Rprd2, Crcp, Ipo8, Cnot9, Osbpl9, Lrrc45,
Lrrtm2, Gsx1, Dmpk, Iqgap2, Fam53b, Zfp758, Vcpip1, Brd7, Lmo2, Tubb2b, Zbtb45, Mcc, A730049H05Rik, Ppp2r3c, Zfp37, Aldh9a1, Ccdc167, Comtd1, Ccnc, Eya1, Dpm2, Tcn2, Smim8, Coro6, Tmub2,
Tmem184c, Poldip3, Fmo5, Zfp1003, L2hgdh, Tiam1, Pcmtd1, Plaat1, Ttc23l, Mtr, Prlhr, Cdk5rap1, Rpl41, Gss, Dlc1, Krt20, Zbtb22, Tm9sf1, Zcchc7, Ski, Sfswap, Actr2, Hdgf, Lpp, Ripply1,
Fam78a, Rps6ka1, Xpo6, Tubg2, Mamstr, Trdn, Ndufaf6, Fzr1, Asah1, Mmadhc, Dlg3, Zfp207, Vldlr, Unc45a, Tal1, Dcaf7, Gart, Zfp51, Cib2, Cdk5r2, Iqce, Ppp1ca, Pip4p1, Cmss1, Klhl9,
Irf2bp1, B930094E09Rik, Mpzl2, Arhgdia, Smyd5, Nsfl1c, Mideas, Mrpl4, Pds5a, Surf6, Zfand2b, Dock8, Bmi1, Zscan22, Cnga3, Cnpy2, Zc2hc1c, Cpox, Tmem120b, Cpa2, Zmynd11, Bcorl1, Sos1, Erfe, Efemp1,
AU041133, Ppa1, Zfp551, Mtch2, Atxn7, S1pr3, Rps15a, Nppb, Eif3d, Cnnm3, Kptn, Ninl, P3h4, Taf12, Ccdc28a, Atp5pd, Tbx18, Ldb1, Atp9b, Acbd3, Zscan12, Aebp2, Ucp2, Tcf4, Zbtb18,
Cep44, Tmem175, Prorsd1, Plk4, Ccnb1, Tsen34, Vasp, Plxnd1, Rsrc1, Lhx3, Fanca, Htr2b, Ccnyl1, Entpd6, Slc37a3, Asns, Tram1, Alkbh6, Atp6v1h, Nt5dc3, Cdk17, Or6p1, Cadps, Fam149b, Sirt1,
Armh3, Prkce, Rell2, Prima1, Vti1b, Tifa, Myo5a, Abca3, Bach2, Pdlim7, Pus1, Nfkbiz, Ubqln4, Ccnt2, Tgfb3, Rnaseh2a, Csrnp2, Zdhhc12, Fbxl14, Anapc5, Syf2, Nucleolin, Srsf7, Rcc1, Amer2,
Ghitm, Tpcn1, Tnfsf10, Kctd18, Plppr2, Tmco6, Gja4, Polr1f, Zbtb7c, Stxbp1, Sdhaf4, Birc6, Mospd3, Ankfy1, Atg4a, Slc25a53, Pnpla3, Aspn, Il13ra1, Nup153, Ndst4, Agrn, Cbln4, Ssna1, Nucb2,
Plpp6, Mrs2, Kif24, Ostf1, Nup43, Osgin2, Marf1, Lgr4, Mtfr1l, Serpinb6b, Nfe2l3, Pidd1, Pknox2, Cdk13, Sap30, Ufm1, Slc3a2, Eef2kmt, Pcyt1b, Cyb561a3, Pdap1, Pikfyve, Aloxe3, Nkd2, Crocc,
Mtmr3, C1qtnf5, Snapin, Kpna2, Brpf1, Gask1b, Tcof1, Eif2ak1, Set, Rps28, Ebna1bp2, Gtf3c2, Herc2, Lgi3, Scrib, Pnrc1, Kntc1, Hnrnpul1, Zfp526, Atp8b5, Tbccd1, Slc25a16, Fstl1, U2af1, Mocs2,
Angptl7, Ess2, Irak1, Hsd17b4, Nrm, Cfap206, Nt5c3, Fbxl7, Crabp1, Ints6, Zfp738, Lyrm7, Tfap4, Rpl9, Abca12, Gsn, Uck1, Phc2, Hand1, Ganc, Prrt4, Gli3, Acp6, Thrap3, Pitpnm3,
Zdhhc4, Ndufb3, Col27a1, Dnaaf2, Fbxo38, Gm10941, Dcaf6, Dnajc17, Dad1, Cttnbp2, Mpv17l, Psmc2, Cox11, Neurl3, Bok, Pag1, Nudt12, E130114P18Rik, Zswim4, Inpp5e, Erich2, Hsd17b10, Rpl9-ps6, Yipf6, Scn8a,
Metap1, Rab11fip2, Mia2, Armcx6, Gstz1, Srl, Pclo, Pik3r5, Tuba1a, Atp5mc3, Gm21981, Cnih3, Medag, Frs3, Abhd6, Smim33, Tstd3, Fbxl5, Kif3c, Pigw, Fgf1, Efr3a, Hyal1, Spdya, Bnip1,
Osbpl10, Lrrc20, Slit3, Crb1, Gm11042, Tango2, Icosl, Zfp593, Cfap251, Irf3, Rnf41, Glo1, Cd82, Nsmf, Chn1, Sec14l5, Sema6a, Frmd5, Zfp60, Nol8, Mrps15, Setx, Hace1, Ilf2, Cdk1,
Cnbp, Hdac1, Selenop, Fam216a, Ptger4, Spg11, Mrpl46, Nol6, Fli1, Rab3b, Dlg5, Rab36, Stk32c, Fabp3, Cdk10, P2ry14, Cd180, Dcaf12, Rabep2, Tanc2, Aph1a, Llph, Mapkbp1, Mbd4, Alg6,
Dhcr7, Rgs7, Mphosph8, Zbp1, Casp9, Tbc1d22a, Ncaph2, Cited1, Tbl1x, Rbm17, Entrep3, Srpk1, Chchd4, Mapkapk2, Ccbe1, Eri2, Vmac, Ticam1, Lgr6, Uggt2, Lrrc47, Klhl10, Spata4, Pgm2l1, Elf5,
Trim56, Pip5k1c, Cnksr3, Hmox2, Mthfs, Dusp26, Skic8, Ppp1r3d, Sdf2l1, Dok1, Zcchc2, Smarcal1, Dusp23, Npm3, Ppp1r1b, Nr6a1, Iqch, Zc3h10, Ttll9, Btg2, Scmh1, Nkx6-2, Mknk1, Habp4, Ttc33,
Cpvl, Mtrf1, Crk, Phgdh, Timeless, Gem, Extl2, Tspan17, Pfdn4, Uck2, Cry1, Pex14, Slc12a5, Otos, Arl4d, Pdcd10, Ecpas, Srd5a3, Id2, Gtf2b, Pros1, Plp2, Foxn3, Rdh13, Ciapin1,
Rad1, Myo18b, Abi1, Atg16l1, Rps4x, Foxj2, Cep70, Tcaf2, Pmaip1, Polr1e, P3h3, Esyt1, Parp14, Atf3, Psmd4, Fpgt, Mmachc, Adipor1, Ppara, Npepps, Azin1, Tdp1, Vim, Psmd1, Mrpl18,
Ing2, Bptf, Serpinb1a, Iffo1, Pex11g, Osbpl6, Bpnt1, Ift20, Gm42878, Becn1, Galnt13, Echs1, Dand5, Fbxo44, H2ac22, Itgb4, Tmem229b, Ccdc18, Zfp280b, Sdc1, Irag1, Stxbp2, Rps7, Tzmp1, Slc16a6,
Erc1, Krtap20-2, Gprasp3, Cemip2, Zfyve19, Ddrgk1, Snx3, Inava, Pcdh7, Lancl1, Sfmbt2, Kcnn4, Slc6a12, Pycr2, Enoph1, Hectd2, Vps8, Zfp961, Stx5a, Ormdl1, Inpp5a, Mettl6, Hnrnpa3, Atg12, Zmat5,
Ttc14, Tet1, Ppif, Myh9, Kpna4, Ptcd2, Bin3, Cdyl, Fkbpl, Mylk3, Atraid, Septin8, Gls2, Bltp3a, Ppp4c, Azin2, H2-T24, Poldip2, Itga2b, Ndufa3, Pigs, Ddx6, Ramac, D3Ertd751e, Zfp236,
Sec22b, Mettl22, Nudt19, Stradb, Lrrc73, Abcf3, Cldn1, Slc60a2a, Trav17, Klhl36, Aplf, Slc25a10, Lrrc40, Depp1, Pheta2, Pmpcb, Zdhhc18, Tmem25, Asb14, Mtln, Rfxank, Rce1, Kiaa0895, Mbnl1, Tnfsf18,
Nap1l3, Lsm14b, Rnpc3, Ywhaz, Onecut1, Ednrb, Styk1, Tdg, Rasgrp2, Tmem19, Sncaip, Ctnnal1, Med13l, Agfg1, Gm26938, Il4i1, Traj37, Comt, Bloc1s6, Hipk3, Fxyd3, Ewsr1, Cmtr2, Mex3c, Htatip2,
Abcf2, Krt86, Tph1, Brd3, Nfkbil1, Slc30a6, Ppp1r3f, Pgpep1, Cabin1, Kif1c, Gigyf2, Apbb1ip, Spi1, Lgals3bp, Ncapd2, Slc4a2, Mrps6, S100pbp, Slc36a1, Ildr2, Nipal1, Nkapl, Cep57, Gm28036, Lrrc2,
Dgat1, Tmem109, Lemd3, Colq, St3gal2, Tmem9, Cul9, En1, Trabd, Prxl2b, Inpp5f, Ston1, Fhip1b, Rpl39, Thoc1, Zfp174, Pet117, Csnk2a2, Aanat, Tns1, Ddx39a, Plcd1, Sema3g, Suox, Nrde2,
Prep, Camk1g, Rorc, Krtcap2, Ephb3, Ints4, Lzts2, Icam5, Fhod1, Commd10, Ubl7, Armcx1, Bag6, Gale, Mims1, Mipep, Snx15, Pnpla8, Ikbke, Mesd, Qtrt2, Zc3h4, Faap20, Nab1, Psmc1,
Myo1d, 4921513I03Rik, Lin52, Mgmt, Stag3, Wwox, Aco1, Gnpat, Elob, Tent4a, Gm11992, Sco1, Zfp516, Fzd2, Snrpa1, Cab39l, Rara, H3-3a, Psma4, Hspa1b, Shox2, Chd2, Nfkbib, Dhdds, Rabl2,
Papola, Cog4, Vwa5a, Tmem256, Kcp, Cp, Ccdc42, H4c1, Prss36, Lekr1, Uba5, Golph3, Mxd3, 4930444P10Rik, Insyn1, Mbd5, Haus7, Zfp952, Pdcd6, Gm11175, Arrb2, Ccdc85b, Hnrnpc, Lsg1, Chmp7,
Gcnt2, Pik3cb, Adnp, Rb1, Cdca8, Kansl3, Ppid, Tdrkh, Il1r2, Stac3, Nol3, Scaf1, Snapc3, Hunk, Phkg1, Clcn6, Dusp11, Msl2, Otud4, Shisa5, Taf6, Cfh, Prkg1, Tnfrsf14, Rdx,
Oxa1l, Btnl10, Odf2, Peli1, Snx7, Wdr36, Tppp, Polh, Zfp7, 2610008E11Rik, Pfn4, Apol11b, Kbtbd2, E030030I06Rik, Tenm3, Retsat, Gemin6, Ube2f, Zc4h2, Nol9, Rab32, C1qtnf3, Nup88, Adamts20, Dmgdh,
S100a6, Dhrs1, Mtm1, 4930519P11Rik, Ap4b1, Lrrfip2, Atp5f1d, Mmp11, Timcc, Pbx3, Luc7l3, Diras2, Insr, Gabpa, Zfp866, Zfp28, Golph3l, Myl6b, Zim1, Sfxn3, Ddx41, Celf3, Slc7a2, Psmb6, Marchf8,
Gm10800, Xkr6, Sez6l2, Rcan3, Retreg1, Gm20518, Cul7, Mcm8, Usp21, Plin3, Atpaf1, Usp19, Zfp202, Drc2, Edc4, Rfc4, Rbms3, Arhgap33, Zkscan16, Tmem237, Gstm4, Mast2, Ppp1r37, Megf8, Brd10,
Mmp9, Cnnm2, Rttn, Galnt17, Vars1, Yif1a, Tlk1, Srbd1, Zfp971, Ppfia4, Trim32, Gm5113, A330017A19Rik, Man2a1, Stk38, Wasl, Cyria, Prmt5, Ankrd44, Arl6ip6, Kdm2b, Ttc41, Nsg1, Dvl2, Cdc25a,
Podnl1, Ttll4, Usp10, Ciz1, Pkig, Dnajc27, Mrps25, Napb, Surf2, Btd, Mfsd11, Xrcc6, Rhob, Dnase1l3, Ctse, Tmem214, Wars1, Ddit4l, Cyp26b1, Amotl1, Sox4, Wdr18, Map3k15, Ppme1, Spire1,
Kazald1, Magohb, Ubald1, Bcl9l, Alg3, Wsb2, Afap1l1, Ace, Col5a1, Rbpms, Gulo, Polr2i, Atp6v1a, Utp6, Ctla2a, Fblim1, Ube2q2, Peg12, Cyp2s1, Amacr, Sfxn4, Prdm4, Exosc4, Srebf1, Stam,
Cnot12, Prr14l, Ankrd54, Trip12, Chst14, Las1l, Tmem86a, Ccnd1, Cbfa2t3, Cd164, Syne2, Cbr4, Bri3bp, Hectd1, Ccdc51, Crybb3, Gabarapl1, Dusp2, Tent5c, Gtf3c3, Clk4, R3hdm4, Ankrd22, Lmbr1, Cep128,
Abcb1b, Ing4, Psmf1, Rasgef1b, Pip4k2c, Npc2, Usb1, Zfp637, Pttg1, Bltp1, Emc1, Serpini1, Lrrc75a, Ndufaf7, Daam2, Gm9776, Hoxb7, Wdr48, Ggact, Steap3, Cfap53, Rwdd2b, Ears2, Irak2, Rrm1,
Triobp, Fbxo17, Hnrnpll, Suz12, Zc3h7a, Scn1a, Zbed6, Zfp386, Trap1, Esrrb, Crkl, Oxnad1, Rabep1, Phyhd1, Bend6, Ppil2, Cops6, Cbfa2t2, Il10rb, Myb, Shroom1, Vps37a, Arpc3, Sybu, Rps16,
Rgcc, Ctdspl, Ptov1, Stau1, Etv4, Pard6a, Ppp1cc, Tmem9b, 4921504E06Rik, Rpl13, H2bc7, Mospd2, Septin2, Thbs3, Tsc22d3, Castor1, Ypel2, Afmid, AI182371, Lrrc7, Ptpro, Syncrip, Lrrc1, Ptdss2, Zfp518a,
Nkapd1, Mical1, Ccno, Plekhg4, Vapa, Cyp2u1, Mars2, G430095P16Rik, Ldha, Filip1l, Slc39a1, Rnf34, Kdm4d, Clcn3, Cfap20dc, Cirsr, Arhgef10, Prr11, Nfia, Cep19, Pkn3, Slc22a5, Pgghg, 1810049J17Rik, Ltc4s,
Coq5, Grip2, Osr2, Nme7, Abcg2, Atp6v1f, Akr1b8, Cep120, Slu7, Fst, Fech, Cdr2l, Zfp617, Pik3r3, Mcph1, Homer3, Pmpca, Rreb1, Bmal1, Cdc42bpa, Slc7a1, Ndufv1, Gnpnat1, Bola2, Spty2d1,
Kcnh4, Timm22, Nphp3, Ltk, Kif16b, 4933427D14Rik, Thtpa, Dync1i1, Dyrk1b, Lrp11, Armc6, A730061H03Rik, Bcl2l15, Lmnb2, Smim43, Pdk1, Hspb1, Pml, Acbd4, Rcn3, Asf1b, Slc39a11, Wdr77, Kdm6a, Usp39,
Csrp3, Nmbr, Ank, Rab13, Tcam1, Erlec1, Thoc2, Cend1, Wdr45, Blvrb, Erlin2, Gbe1, Samd8, Ccdc12, Zfp281, 1700029F12Rik, Phactr4, Timmdc1, Cfl2, Gm10715, D130043K22Rik, Cgnl1, Zfp668, Cox15, Cdc42ep2,
Nop9, Sp9, Zfp879, Tex10, Tmbim4, Sde2, Thap7, C8g, Kmt2a, Gpatch1, Egln1, Zpld1, Spring1, Clec2d, Ube3b, Fndc11, Slc44a1, Usp14, Dync1li2, Pals1, Dnaaf10, Hoxd12, Cygb, Nhlrc2, Stxbp5l,
Smim9, Ifit1, Vezt, Nolc1, Zfp395, Ndufv2, Popdc2, Gcnt4, Mettl17, Creb5, Ivns1abp, Nfasc, Tsen15, Psmc5, Atl3, Nptn, Dsc2, Krt12, Fam13c, Gm13278, Hmg20b, Rab3c, Zfp120, S100a4, Knl1,
Cadm2, Kalrn, Kif22, Plpbp, Atad3a, Myo1c, Rbm22, Chrnb2, Fdft1, Ublcp1, Snrnp200, Cdh23, Tbxa2r, Echdc3, Tax1bp3, Tmem50a, Chsy3, Aifm3, Ddx43, Golga4, Cc2d1a, Rpl28, Kcnj11, Nabp1, Adprs,
Imp3, Fgf22, Idi1, Gadd45g, Ppdpf, Rccd1, Asb3, Evc2, Trabd2b, Wdr82, H2ac25, Hps1, Stk16, Tchp, Lamtor2, Mgat4b, Pdx1, Sgo2, Mrm2, Igf1, Sir2l1, Pogk, Sox12, Rnf216, Ubfd1,
Usp46, Foxred1, Rad21, Tnfsfm13, Gm9961, Agpat5, Zc3hc1, Ulbp1, Adgrl1, Setd6, Ribc2, Kirrel3, Tada3, Il2, Ermp1, Tsc2, Hnrnpa0, Megf9, Klhl28, Selenof, Ier3ip1, Cdca7l, Pagr1b, Cd59b, Diaph1,
Atp5f1e, Dnal1, Wdr37, Med20, Apba1, Cpne8, Zfp771, Spata2, Igtp, Wdr44, Zfp385b, Hyou1, Slc9a4, U2af2, Kctd21, Wipf1, Tnrc6c, Ucp3, Kctd6, Smpd4, Tspan9, H13, Ift140, Cav2, Xrcc5,
Dtx4, Tmem201, Mpz, Tmem231, Cib1, Fer1l6, Lcorl, Srp68, Magi2, Mas1, Timm17b, Psmb5, Saxo2, Cpsf2, Cercam, Armh1, Foxo3, Elp3, Hint3, Kcnk2, Tnfaip8, Hrob, Tmtc4, Orc6, Gtf2i,
Mapk7, Prpf38a, Itm2c, Tppp3, Borcs6, Coro1a, Kdm5b, Mynn, Adamtsl5, Acp5, Gprin3, Csrp1, Tmsb10, Ano4, Aldh18a1, Cep55, Plcl2, Aldoc, Btc, Mkks, Hoxb13, Camk1d, Frat2, Pelp1, Mtrex,
Pex11a, Trnt1, Ddx20, Katnb1, Lyar, Mtx1, Oasl1, Tmbim1, Scn1b, Trim7, Sh3glb1, Slx4, Mpnd, Orc5, Plk2, Syn1, Pop1, Cadm4, A930004D18Rik, Etv1, Prkab2, Cyfip2, Arvcf, Rgs3, Znfx1,
Itga8, Pfkfb3, Tmem79, Fam161b, Zfp110, Dkk2, Wdr7, Epb41, Gdf1, Aatf, Gatad2a, Prkag2, Stam2, Phactr2, Med6, Chpf, Mtss2, Syngr1, C1d, Lrrd1, Bmf, Zfp69, Prpf39, Taf9, Klf11
